# insulin-like growth factor receptor signaling pathway

Organism: Rattus norvegicus
Source: Gene Ontology annotations
Aspect: biological process
Evidence codes: IBA biological aspect of ancestor; IDA direct assay; IEA electronic annotation; IMP mutant phenotype; ISO sequence orthology; ISS sequence or structural similarity; NAS non-traceable author statement

The series of molecular signals initiated by a ligand binding to an insulin-like growth factor receptor on the surface of a target cell, and ending with the regulation of a downstream cellular process, e.g. transcription.

Genes annotated directly (15):
- Akt1 (AKT serine/threonine kinase 1): involved in, ISS; ISO
- Gigyf1 (GRB10 interacting GYF protein 1): acts upstream of or within, ISO | involved in, IEA
- Gigyf2 (GRB10 interacting GYF protein 2): acts upstream of or within, ISO | involved in, IEA; ISO
- Grb2 (growth factor receptor bound protein 2): involved in, IDA PMID:8828504; IEA; ISO
- Hras (HRas proto-oncogene, GTPase): acts upstream of or within, IDA PMID:8828504
- Igf1 (insulin-like growth factor 1): acts upstream of or within, ISO | involved in, IDA PMID:16083987; IDA PMID:17023532; IBA; IEA; 1 more
- Igf1r (insulin-like growth factor 1 receptor): involved in, ISS; IBA; ISO
- Igf2r (insulin-like growth factor 2 receptor): involved in, IEA
- Irs1 (insulin receptor substrate 1): involved in, ISS; IBA; ISO
- Irs2 (insulin receptor substrate 2): involved in, IBA; IEA; ISO
- Irs3 (insulin receptor substrate 3): involved in, IBA
- Irs4 (insulin receptor substrate 4): involved in, NAS PMID:17720279
- Pik3r1 (phosphoinositide-3-kinase regulatory subunit 1): involved in, IMP PMID:9440811; ISS; IEA; ISO
- Plcb1 (phospholipase C beta 1): involved in, ISS; IEA; ISO
- Wdr6 (WD repeat domain 6): involved in, NAS PMID:17720279

Genes annotated directly: acts upstream of or within, ISO (5):
- Grb10 (growth factor receptor bound protein 10)
- Ercc2 (ERCC excision repair 2, TFIIH core complex helicase subunit)
- Eif2ak3 (eukaryotic translation initiation factor 2 alpha kinase 3)
- Col6a1 (collagen type VI alpha 1 chain)
- Ercc1 (ERCC excision repair 1, endonuclease non-catalytic subunit)

Genes annotated directly: involved in, IEA; ISO (5):
Ghr, Map2k1, Map2k5, Pik3ca, Sos1

Genes annotated directly: involved in, ISO (7):
- Igf2 (insulin-like growth factor 2)
- Map2k2 (mitogen activated protein kinase kinase 2)
- Mapk1 (mitogen activated protein kinase 1)
- Mapk3 (mitogen activated protein kinase 3)
- Pdpk1 (3-phosphoinositide dependent protein kinase-1)
- Raf1 (Raf-1 proto-oncogene, serine/threonine kinase)
- Shc1 (SHC adaptor protein 1)

Identifier: GO:0048009
Synonyms: IGF receptor signaling pathway; IGF receptor signalling pathway
Parent terms: is a cell surface receptor protein tyrosine kinase signaling pathway
